# YANGONIN

Organism: Homo sapiens
Source: Probes & Drugs

Targets (8):
- HSD17B10 (hydroxysteroid 17-beta dehydrogenase 10): biochemical pActivity 4.4
- ALDH1A1 (aldehyde dehydrogenase 1 family member A1): biochemical pActivity 4.4
- SMN1 (survival of motor neuron 1, telomeric): biochemical pActivity 4.85
- TP53 (tumor protein p53): biochemical pActivity 4.9
- MAPT (microtubule associated protein tau): biochemical pActivity 4.95
- CASP1 (caspase 1): biochemical pActivity 4.4
- CASP7 (caspase 7): biochemical pActivity 4.5
- HPGD (15-hydroxyprostaglandin dehydrogenase): biochemical pActivity 4.45
